DPP9
Homo sapiens, miEAA, miRTarBase mature

microRNAs (49):
hsa-miR-106a-5p, hsa-miR-106b-5p, hsa-miR-1295b-3p, hsa-miR-150-5p, hsa-miR-17-5p, hsa-miR-186-3p, hsa-miR-1976, hsa-miR-20a-5p, hsa-miR-20b-5p, hsa-miR-2681-5p, hsa-miR-302a-3p, hsa-miR-302b-3p, hsa-miR-302c-3p, hsa-miR-302d-3p, hsa-miR-302e, hsa-miR-3622a-5p, hsa-miR-372-3p, hsa-miR-373-3p, hsa-miR-4279, hsa-miR-4423-3p, hsa-miR-4445-5p, hsa-miR-4707-3p, hsa-miR-4722-3p, hsa-miR-4731-5p, hsa-miR-4740-3p,
hsa-miR-5087, hsa-miR-5089-5p, hsa-miR-512-3p, hsa-miR-519d-3p, hsa-miR-520a-3p, hsa-miR-520b-3p, hsa-miR-520c-3p, hsa-miR-520d-3p, hsa-miR-520e-3p, hsa-miR-520g-3p, hsa-miR-520h, hsa-miR-526b-3p, hsa-miR-5582-5p, hsa-miR-5589-5p, hsa-miR-619-5p, hsa-miR-627-3p, hsa-miR-6504-3p, hsa-miR-6506-5p, hsa-miR-6727-3p, hsa-miR-6747-3p, hsa-miR-6778-3p, hsa-miR-8068, hsa-miR-876-3p, hsa-miR-93-5p
